Dengue virus 2 Puerto Rico/PR159-S1/1969: curated Gene Ontology annotations
Source: UniProt-GOA
Evidence codes: EXP inferred from experiment; ISS sequence or structural similarity

methyltransferase cap1 activity (molecular function, GO:0004483)
- P12823 (Genome polyprotein): enables, EXP PMID:15152003

extracellular region (cellular component, GO:0005576)
- P12823: located in, ISS

host cell cytoplasm (cellular component, GO:0030430)
- P12823: located in, ISS

host cell endoplasmic reticulum membrane (cellular component, GO:0044167)
- P12823: located in, ISS

host cell mitochondrion (cellular component, GO:0033650)
- P12823: located in, ISS

host cell nucleus (cellular component, GO:0042025)
- P12823: located in, EXP PMID:27622521; located in, ISS

virion membrane (cellular component, GO:0055036)
- P12823: located in, ISS

symbiont-mediated activation of host autophagy (biological process, GO:0039520)
- P12823: involved in, ISS
